Organism: Homo sapiens
Source: Harmonizome
Gene-disease associations curated from genetic association studies

## carcinoma, hepatocellular; hepatitis b, chronic; hepatitis c, chronic; liver carcinoma; liver cirrhosis; liver neoplasms
disease cluster belonging to disease group cancer (Genetic Association Database)
Genes: TP53

## facial neoplasms; horse diseases; melanoma; skin neoplasms
disease cluster belonging to disease group cancer (Genetic Association Database)
Genes: STX17

## albuminuria; alpha thalassemia; alpha-thalassemia; anemia, sickle cell; sickle cell anemia
disease cluster belonging to disease group hematological (Genetic Association Database)
Genes: HBA1, HBB

## streptococcus pneumoniae
disease cluster belonging to disease group unknown (Genetic Association Database)
Genes: FCGR2A

## optic nerve diseases
Genes: GSTM1, GSTT1

## migraine disorders; substance-related disorders
disease cluster belonging to disease group neurological (Genetic Association Database)
Genes: CYP1A2, GNB3, MAOA

## electrocortical measures of error and feedback processing
disease cluster belonging to disease group neurological (Genetic Association Database)
Genes: ANKK1, DRD2, SLC6A4

## coronary spasm.
disease cluster belonging to disease group cardiovascular (Genetic Association Database)
Genes: NOS3

## endotoxin hyporesponsiveness
Genes: TLR4

## obesity; polycystic ovarian syndrome; hyperandrogenism
disease cluster belonging to disease group metabolic (Genetic Association Database)
Genes: TNFRSF1B

## hyperinsulinism; insulin resistance; puberty, precocious
disease cluster belonging to disease group metabolic (Genetic Association Database)
Genes: PPARG

## alcoholism; bone necrosis; liver cirrhosis; osteonecrosis; pancreatitis, alcoholic
disease cluster belonging to disease group chemdependency (Genetic Association Database)
Genes: ADH1B, ADH1C, ALDH2, CYP2E1

## hiv; pneumocystis carinii pneumonia
disease cluster belonging to disease group infection (Genetic Association Database)
Genes: CXCR6

## diabetic angiopathies; hypertension; myocardial infarction
disease cluster belonging to disease group cardiovascular (Genetic Association Database)
Genes: F7

## alzheimer disease; alzheimer's disease; drug toxicity; edema; nasopharyngitis
disease cluster belonging to disease group neurological (Genetic Association Database)
Genes: APOE

## breast diseases
Genes: IGF1, IGFBP1, IGFBP3

## lipids; lipoproteins
disease cluster belonging to disease group metabolic (Genetic Association Database)
Genes: ACAT1, ACAT2

## crohn disease; crohn's disease;
disease cluster belonging to disease group immune (Genetic Association Database)
Genes: NOD1, NOD2

## diabetes, type 2; diabetic nephropathy
disease cluster belonging to disease group unknown (Genetic Association Database)
Genes: APOE, SDC2

## acei-related cough
disease cluster belonging to disease group other (Genetic Association Database)
Genes: ACE

## bird fancier's lung; farmer's lung
disease cluster belonging to disease group unknown (Genetic Association Database)
Genes: TNF

## metabolism of benzo[a]pyrene (b[a]p)
disease cluster belonging to disease group pharmacogenomic (Genetic Association Database)
Genes: CYP1B1

## carcinoma, squamous cell; mouth neoplasms; papillomavirus infections; squamous cell carcinoma; tongue neoplasms
disease cluster belonging to disease group cancer (Genetic Association Database)
Genes: TP53

## morphine response
disease cluster belonging to disease group pharmacogenomic (Genetic Association Database)
Genes: ARRB2, OPRM1, STAT6, UGT2B7

## carcinoma; colonic neoplasms; microsatellite instability
disease cluster belonging to disease group cancer (Genetic Association Database)
Genes: BRAF, KRAS

## carcinoma, papillary; carcinoma, renal cell; kidney neoplasms; renal cell carcinoma
disease cluster belonging to disease group cancer (Genetic Association Database)
Genes: IL16

## aortic valve stenosis; hypertrophy, left ventricular; left ventricular hypertrophy; ventricular dysfunction, left
disease cluster belonging to disease group cardiovascular (Genetic Association Database)
Genes: AGTR2

## down syndrome; hepatitis b; hypothyroidism
disease cluster belonging to disease group developmental (Genetic Association Database)
Genes: APOE

## coronary artery disease; inflammation; periodontitis
disease cluster belonging to disease group cardiovascular (Genetic Association Database)
Genes: LTA

## arteriovenous malformations; congenital arteriovenous malformation; intracranial hemorrhages
disease cluster belonging to disease group cardiovascular (Genetic Association Database)
Genes: APOE, TNF


Collection: GAD Gene-Disease Associations
